# ATXN1

Organism: Homo sapiens
Source: miEAA, miRTarBase mature

microRNAs (136):
- hsa-miR-101-3p
- hsa-miR-106a-5p
- hsa-miR-106b-5p
- hsa-miR-1203
- hsa-miR-1206
- hsa-miR-1228-3p
- hsa-miR-1236-3p
- hsa-miR-1247-5p
- hsa-miR-125a-5p
- hsa-miR-125b-5p
- hsa-miR-1277-5p
- hsa-miR-1290
- hsa-miR-130a-3p
- hsa-miR-136-5p
- hsa-miR-140-3p
- hsa-miR-142-5p
- hsa-miR-144-3p
- hsa-miR-146b-3p
- hsa-miR-16-1-3p
- hsa-miR-17-5p
- hsa-miR-186-5p
- hsa-miR-188-5p
- hsa-miR-1910-3p
- hsa-miR-1910-5p
- hsa-miR-1913
- hsa-miR-19a-3p
- hsa-miR-19b-3p
- hsa-miR-204-5p
- hsa-miR-20a-5p
- hsa-miR-20b-5p
- hsa-miR-211-5p
- hsa-miR-2113
- hsa-miR-218-5p
- hsa-miR-221-3p
- hsa-miR-2682-5p
- hsa-miR-302f
- hsa-miR-3119
- hsa-miR-3167
- hsa-miR-3173-5p
- hsa-miR-3198
- hsa-miR-32-5p
- hsa-miR-320a-3p
- hsa-miR-324-3p
- hsa-miR-329-3p
- hsa-miR-335-5p
- hsa-miR-340-5p
- hsa-miR-34b-5p
- hsa-miR-3609
- hsa-miR-361-3p
- hsa-miR-362-3p
- hsa-miR-3681-5p
- hsa-miR-3688-3p
- hsa-miR-369-3p
- hsa-miR-371b-3p
- hsa-miR-374a-5p
- hsa-miR-374b-5p
- hsa-miR-382-5p
- hsa-miR-4302
- hsa-miR-4309
- hsa-miR-433-3p
- hsa-miR-4423-3p
- hsa-miR-4446-5p
- hsa-miR-4468
- hsa-miR-449c-5p
- hsa-miR-4503
- hsa-miR-4504
- hsa-miR-4536-5p
- hsa-miR-454-5p
- hsa-miR-455-3p
- hsa-miR-4653-3p
- hsa-miR-4699-5p
- hsa-miR-4729
- hsa-miR-4736
- hsa-miR-4753-3p
- hsa-miR-4755-5p
- hsa-miR-4768-5p
- hsa-miR-4795-3p
- hsa-miR-4796-3p
- hsa-miR-491-3p
- hsa-miR-494-3p
- hsa-miR-5006-3p
- hsa-miR-5010-3p
- hsa-miR-515-5p
- hsa-miR-519d-3p
- hsa-miR-519e-5p
- hsa-miR-526b-3p
- hsa-miR-542-3p
- hsa-miR-548ah-5p
- hsa-miR-548g-3p
- hsa-miR-549a-3p
- hsa-miR-5590-3p
- hsa-miR-5692a
- hsa-miR-5692b
- hsa-miR-5692c
- hsa-miR-576-3p
- hsa-miR-590-3p
- hsa-miR-595
- hsa-miR-6077
- hsa-miR-627-3p
- hsa-miR-630
- hsa-miR-6511a-5p
- hsa-miR-6515-3p
- hsa-miR-657
- hsa-miR-6733-3p
- hsa-miR-6736-3p
- hsa-miR-6740-5p
- hsa-miR-6792-5p
- hsa-miR-6799-3p
- hsa-miR-6808-3p
- hsa-miR-6808-5p
- hsa-miR-6809-3p
- hsa-miR-6832-3p
- hsa-miR-6833-3p
- hsa-miR-6849-5p
- hsa-miR-6866-3p
- hsa-miR-6873-3p
- hsa-miR-6883-3p
- hsa-miR-6885-3p
- hsa-miR-6893-5p
- hsa-miR-7-5p
- hsa-miR-7154-5p
- hsa-miR-758-3p
- hsa-miR-7976
- hsa-miR-8056
- hsa-miR-8060
- hsa-miR-8076
- hsa-miR-8485
- hsa-miR-874-3p
- hsa-miR-876-5p
- hsa-miR-877-3p
- hsa-miR-92a-3p
- hsa-miR-92b-3p
- hsa-miR-93-5p
- hsa-miR-940
- hsa-miR-942-5p
- hsa-miR-96-5p
